leftsided
Homo sapiens, Harmonizome dataset GeneRIF Biological Term Annotations

Set type: biological term
Association: gene-biological term associations from literature-supported statements describing functions of genes
Measurement: association by literature curation

Genes (15):
- MSH2 (mutS homolog 2)
- BRAF (B-Raf proto-oncogene, serine/threonine kinase)
- KRAS (KRas proto-oncogene, GTPase)
- MTHFR (methylenetetrahydrofolate reductase)
- MLH1 (mutL homolog 1)
- APC (APC regulator of Wnt signaling pathway)
- BCOR (BCL6 corepressor)
- NRAS (NRAS proto-oncogene, GTPase)
- FLNA (filamin A)
- SELL (selectin L)
- DSP (desmoplakin)
- F5 (coagulation factor V)
- AMACR (alpha-methylacyl-CoA racemase)
- TACSTD2 (tumor associated calcium signal transducer 2)
- SLC6A3 (solute carrier family 6 member 3)
